Phenotype: utilization of iron source: decreased (4,7-diphenyl-1,10-phenanthroline 4',4''-disulfonate)
Species: Candida albicans SC5314
Database: Candida Genome Database phenotype annotations
Parent terms: is a utilization of iron source: decreased

Genes whose perturbation gives this phenotype (2):
- CAALFM_C107630WA (monothiol glutaredoxin): null, homozygous diploid, classical genetics, iron chelator simulates low iron conditions PMID:32525871
- GRX3 (monothiol glutaredoxin): null, homozygous diploid, classical genetics, iron chelator simulates low iron conditions PMID:32525871
